Organism: Homo sapiens
Source: Orphanet rare diseases and associated genes

Associated genes (1):
- SUCLG1 (succinate-CoA ligase GDP/ADP-forming subunit alpha): disease-causing germline mutation(s), PMID:19526370 PMID:21639866

Disease: Fatal infantile lactic acidosis with methylmalonic aciduria
Fatal infantile lactic acidosis with methylmalonic aciduria is a rare neurometabolic disease characterized by infantile onset of severe encephalomyopathy, lactic acidosis and elevated methylmalonic acid urinary excretion. Clinically it manifests with severe psychomotor delay, hypotonia, failure to thrive, feeding difficulties and dystonia. Epilepsy and multiple congenital anomalies may be associated.
Identifier: ORPHA:17
Parent terms: is a Mitochondrial DNA depletion syndrome, encephalomyopathic form
